Organism: Candida albicans SC5314
Source: Gene Ontology annotations
Aspect: biological process
Evidence codes: IBA biological aspect of ancestor; IEA electronic annotation

Genes annotated directly (3):
- CAALFM_CR00060CA (uncharacterized protein): involved in, IBA
- DNA2 (bifunctional ATP-dependent DNA helicase/ssDNA endodeoxyribonuclease): acts upstream of or within, IEA
- PIF1 (DNA helicase): involved in, IBA

GO term: replication fork reversal
Replication fork processing that involves the unwinding of blocked forks to form four-stranded structures resembling Holliday junctions, which are subsequently resolved.
Identifier: GO:0071932
Parent terms: is a replication fork processing
